Relations of Homo sapiens SLC25A37 in MSigDB transcription factor motif sets, through Pathway Commons

SLC25A37 has its expression controlled by CREB1; E4F1; ETS1; MAZ; MIF; MYC; NKX2-1; PAX4; SREBF1.